Organism: Homo sapiens
Source: miEAA, NPInter mature

microRNAs (201):
hsa-miR-103a-2-5p hsa-miR-106a-3p hsa-miR-106b-3p hsa-miR-107 hsa-miR-1197 hsa-miR-1200 hsa-miR-1206 hsa-miR-1245a hsa-miR-125a-3p hsa-miR-1265 hsa-miR-1276 hsa-miR-128-3p hsa-miR-1283 hsa-miR-1289 hsa-miR-132-3p hsa-miR-1324 hsa-miR-135a-3p hsa-miR-135b-3p hsa-miR-138-2-3p hsa-miR-139-3p hsa-miR-144-3p hsa-miR-148a-3p hsa-miR-149-3p hsa-miR-150-3p hsa-miR-153-3p
hsa-miR-154-3p hsa-miR-155-3p hsa-miR-17-3p hsa-miR-181a-3p hsa-miR-181b-5p hsa-miR-181c-3p hsa-miR-181d-5p hsa-miR-185-3p hsa-miR-186-3p hsa-miR-187-3p hsa-miR-1910-5p hsa-miR-1912-3p hsa-miR-1915-3p hsa-miR-196a-3p hsa-miR-199a-3p hsa-miR-199b-3p hsa-miR-19a-3p hsa-miR-19b-1-5p hsa-miR-200b-3p hsa-miR-200c-3p hsa-miR-203a-3p hsa-miR-205-3p hsa-miR-2053 hsa-miR-2054 hsa-miR-20a-3p
hsa-miR-20b-3p hsa-miR-2116-3p hsa-miR-212-3p hsa-miR-216a-3p hsa-miR-216b-5p hsa-miR-218-1-3p hsa-miR-219a-2-3p hsa-miR-22-3p hsa-miR-223-3p hsa-miR-2276-3p hsa-miR-2278 hsa-miR-28-3p hsa-miR-302a-3p hsa-miR-302b-3p hsa-miR-302c-3p hsa-miR-302d-3p hsa-miR-302e hsa-miR-3065-3p hsa-miR-30a-3p hsa-miR-30b-3p hsa-miR-30c-1-3p hsa-miR-30d-3p hsa-miR-30e-3p hsa-miR-3119 hsa-miR-3121-3p
hsa-miR-3125 hsa-miR-3129-5p hsa-miR-3133 hsa-miR-3140-3p hsa-miR-3143 hsa-miR-3146 hsa-miR-3148 hsa-miR-3156-5p hsa-miR-3157-5p hsa-miR-3159 hsa-miR-3166 hsa-miR-3180-3p hsa-miR-3182 hsa-miR-3184-5p hsa-miR-32-3p hsa-miR-323a-3p hsa-miR-324-3p hsa-miR-330-3p hsa-miR-335-3p hsa-miR-33a-3p hsa-miR-340-3p hsa-miR-342-3p hsa-miR-34b-3p hsa-miR-34c-3p hsa-miR-369-3p
hsa-miR-371a-3p hsa-miR-372-3p hsa-miR-373-3p hsa-miR-374a-3p hsa-miR-378a-3p hsa-miR-382-3p hsa-miR-421 hsa-miR-423-3p hsa-miR-4257 hsa-miR-4261 hsa-miR-4262 hsa-miR-4263 hsa-miR-4264 hsa-miR-4275 hsa-miR-4276 hsa-miR-429 hsa-miR-4302 hsa-miR-4307 hsa-miR-4310 hsa-miR-4318 hsa-miR-4328 hsa-miR-4330 hsa-miR-449a hsa-miR-449b-3p hsa-miR-455-3p
hsa-miR-466 hsa-miR-485-3p hsa-miR-488-3p hsa-miR-489-3p hsa-miR-494-3p hsa-miR-495-3p hsa-miR-498-5p hsa-miR-501-3p hsa-miR-502-3p hsa-miR-505-3p hsa-miR-510-5p hsa-miR-513a-3p hsa-miR-513b-5p hsa-miR-514b-3p hsa-miR-518a-3p hsa-miR-519d-3p hsa-miR-520a-3p hsa-miR-520b-3p hsa-miR-520c-3p hsa-miR-520d-3p hsa-miR-520e-3p hsa-miR-524-3p hsa-miR-525-3p hsa-miR-526b-3p hsa-miR-527
hsa-miR-532-3p hsa-miR-542-3p hsa-miR-543 hsa-miR-544a hsa-miR-548a-5p hsa-miR-548b-3p hsa-miR-548c-3p hsa-miR-548d-3p hsa-miR-548i hsa-miR-548j-5p hsa-miR-548l hsa-miR-548n hsa-miR-548w hsa-miR-548x-3p hsa-miR-550a-5p hsa-miR-556-3p hsa-miR-561-3p hsa-miR-568 hsa-miR-569 hsa-miR-570-3p hsa-miR-576-3p hsa-miR-579-3p hsa-miR-582-3p hsa-miR-583 hsa-miR-586
hsa-miR-589-3p hsa-miR-592 hsa-miR-600 hsa-miR-605-5p hsa-miR-607 hsa-miR-616-3p hsa-miR-624-3p hsa-miR-627-5p hsa-miR-641 hsa-miR-643 hsa-miR-646 hsa-miR-652-3p hsa-miR-655-3p hsa-miR-664a-3p hsa-miR-6835-3p hsa-miR-7-1-3p hsa-miR-7-2-3p hsa-miR-758-3p hsa-miR-759 hsa-miR-888-3p hsa-miR-889-3p hsa-miR-93-3p hsa-miR-935 hsa-miR-96-3p hsa-miR-99a-3p
hsa-miR-99b-3p

microRNA set: CSNK1A1
